# P02744 Fructose galactose metabolism

Organism: Rattus norvegicus
Source: miEAA, miRWalk Pathways mature

microRNAs (1):
- rno-miR-122-5p
